Organism: Mus musculus (genes given as human orthologs)
Source: Harmonizome dataset MPO Gene-Phenotype Associations
Set type: phenotype
Association: gene-phenotype associations from phenotyping studies of knockout mice
Measurement: association by various assays depending on phenotype

Genes (5):
BDNF CHD7 HOXA1 NTRK2 TBX10

Gene set: abnormal vestibular nerve morphology
any structural anomaly in the part of the vestibulocochlear nerve [CN VIII] peripheral to the vestibular root; it is composed of the central processes of bipolar neurons that have the terminals of their peripheral processes on the hair cells in the ampullae of the semicircular ducts and the maculae of the saccule and utricle, and cell bodies of the vestibular ganglion (Mammalian Phenotype Ontology, MP_0004718)
Link: http://www.informatics.jax.org/searches/Phat.cgi?id=MP:0004718
